Organism: Caenorhabditis elegans
Source: Gene Ontology annotations
Aspect: biological process
Evidence codes: IEA electronic annotation

Genes annotated directly (1):
- lpr-2 (LiPocalin-Related protein): involved in, IEA

GO term: retinol transport
The directed movement of retinol into, out of or within a cell, or between cells, by means of some agent such as a transporter or pore. Retinol is vitamin A1, 2,6,6-trimethyl-1-(9'-hydroxy-3',7'-dimethylnona-1',3',5',7'-tetraenyl)cyclohex-1-ene, one of the three components that makes up vitamin A.
Identifier: GO:0034633
Synonyms: vitamin A1 transport
Parent terms: is a organic hydroxy compound transport; is a terpenoid transport
